Bovine herpesvirus type 1.1 (strain Cooper): curated Gene Ontology annotations
Source: UniProt-GOA
Evidence codes: EXP inferred from experiment; IDA direct assay; IMP mutant phenotype; IPI physical interaction; ISS sequence or structural similarity

Notch binding (molecular function, GO:0005112)
- LRORF2 (Product of latency-related protein): enables, IPI with UniProtKB:Q01705 PMID:21191019; enables, IPI with UniProtKB:Q61982 PMID:21191019

TAP1 binding (molecular function, GO:0046978)
- gN (Envelope glycoprotein N): enables, IPI with UniProtKB:Q03518 PMID:18802093; enables, IPI with UniProtKB:Q03518 PMID:15793001

TAP2 binding (molecular function, GO:0046979)
- gN: enables, IPI with UniProtKB:Q03519 PMID:15793001

histone binding (molecular function, GO:0042393)
- UL49 (Tegument protein VP22): enables, IMP PMID:11483770

protein binding (molecular function, GO:0005515)
- BICP0 (E3 ubiquitin-protein ligase ICP0): enables, IPI with UniProtKB:Q13547 PMID:11559788; enables, IPI with UniProtKB:O02853 PMID:15047795; enables, IPI with UniProtKB:Q92985 PMID:19176627
- US3 (Virion serine/threonine protein kinase): enables, IPI with UniProtKB:Q4VW77 PMID:19692545; enables, IPI with UniProtKB:Q4VW77 (occurs in host cell nucleus) PMID:19692545
- gM (Envelope glycoprotein M): enables, IPI with UniProtKB:Q77CE4 PMID:16731921
- UL3.5 (UL3.5 protein): enables, IPI with UniProtKB:Q65819 PMID:10684304; enables, IPI with UniProtKB:Q65819 (occurs in host cell perinuclear region of cytoplasm; occurs in host cell nucleus) PMID:10684304
- UL1 (Glycoprotein L): enables, IPI with UniProtKB:Q4VW77 PMID:19692545
- UL49: enables, IPI with UniProtKB:Q76PF3 PMID:20016039; enables, IPI with UniProtKB:Q76PF3 (occurs in host cell nucleus) PMID:20016039
- LRORF2: enables, IPI with UniProtKB:Q01705-PRO_0000007679 (occurs in host cell nucleus) PMID:21191019; enables, IPI with UniProtKB:Q61982-PRO_0000007697 (occurs in host cell nucleus) PMID:21191019
- gN: enables, IPI with UniProtKB:O15533, UniProtKB:Q03518, UniProtKB:Q03519 PMID:18802093; enables, IPI with UniProtKB:P36370 PMID:18802093; enables, IPI with UniProtKB:P36372 PMID:18802093

tapasin binding (molecular function, GO:0046980)
- gN: enables, IPI with UniProtKB:O15533 PMID:15793001

host cell Golgi apparatus (cellular component, GO:0044177)
- gM: located in, IMP PMID:16731921
- UL49: located in, ISS
- gN: located in, IMP PMID:16731921

host cell PML body (cellular component, GO:0075341)
- BICP0: located in, IMP PMID:19176627

host cell cytoplasm (cellular component, GO:0030430)
- UL47 (Tegument protein UL47): located in, EXP PMID:22542975
- UL3.5: located in, IMP PMID:10684304
- UL49: located in, EXP PMID:16140763; located in, IMP PMID:20016039

host cell endoplasmic reticulum (cellular component, GO:0044165)
- gN: located in, IDA PMID:16731921

host cell membrane (cellular component, GO:0033644)
- gM: located in, IDA PMID:9525625

host cell nuclear outer membrane (cellular component, GO:0044202)
- LRORF2: located in, IDA PMID:21191019

host cell nucleus (cellular component, GO:0042025)
- BICP0: located in, IMP PMID:19176627
- UL47: located in, EXP PMID:22542975
- US3: located in, IMP PMID:19692545
- UL3.5: located in, IMP PMID:10684304
- UL49: located in, IMP PMID:11483770; located in, IDA PMID:16140763

viral tegument (cellular component, GO:0019033)
- UL47: located in, ISS
- UL49: located in, ISS

virion component (cellular component, GO:0044423)
- gM: located in, IDA PMID:9525625

virion membrane (cellular component, GO:0055036)
- gD (Envelope glycoprotein D): located in, ISS

positive regulation of proteolysis (biological process, GO:0045862)
- gN: involved in, IMP (has input TAP complex) PMID:15793001

regulation of peptide transport (biological process, GO:0090087)
- gN: involved in, IMP PMID:15793001

regulation of phosphorylation (biological process, GO:0042325)
- US3: involved in, IDA (has input UniProtKB:Q4VW77) PMID:19692545

regulation of protein complex stability (biological process, GO:0061635)
- gN: involved in, IMP (has input TAP complex) PMID:15793001

regulation of protein maturation (biological process, GO:1903317)
- gN: involved in, IMP (has input UniProtKB:P52370) PMID:16731921

symbiont-mediated disruption of host cell PML body (biological process, GO:0075342)
- BICP0: involved in, IDA in interaction with taxon 9606 PMID:20106921

symbiont-mediated perturbation of host chromatin organization (biological process, GO:0039525)
- UL49: acts upstream of or within positive effect, IMP PMID:11483770

symbiont-mediated suppression of host antigen processing and presentation of peptide antigen via MHC class I (biological process, GO:0046776)
- gN: involved in, IMP PMID:18802093; involved in, IMP PMID:15793001

symbiont-mediated suppression of host cytoplasmic pattern recognition receptor signaling pathway via inhibition of IRF7 activity (biological process, GO:0039557)
- BICP0: involved in, IMP (has input UniProtKB:Q92985) PMID:19176627

symbiont-mediated suppression of host gene expression (biological process, GO:0039657)
- gN: involved in, IMP (has input UniProtKB:Q03518; has input UniProtKB:O15533; has input UniProtKB:Q03519) PMID:15793001
